carboxylic acid metabolic process
Mus musculus, miEAA, miRPathDB GO Biological process mature

microRNAs (5):
mmu-miR-151-5p, mmu-miR-1936, mmu-miR-2861, mmu-miR-3062-5p, mmu-miR-653-5p
